negative regulation of T-helper 17 cell differentiation (GO:2000320)
Homo sapiens, miEAA, GO Annotations indirect mature

microRNAs (105):
- hsa-miR-335-5p
- hsa-miR-29b-3p
- hsa-miR-646
- hsa-miR-103a-3p
- hsa-miR-6858-3p
- hsa-miR-573
- hsa-miR-548bb-3p
- hsa-miR-15a-5p
- hsa-miR-6086
- hsa-miR-369-3p
- hsa-miR-374b-5p
- hsa-miR-1305
- hsa-miR-4775
- hsa-miR-376a-3p
- hsa-miR-93-5p
- hsa-miR-106b-5p
- hsa-miR-7847-3p
- hsa-miR-21-5p
- hsa-miR-374b-3p
- hsa-miR-545-3p
- hsa-miR-4524a-5p
- hsa-miR-3973
- hsa-miR-513a-3p
- hsa-miR-32-5p
- hsa-miR-548ac
- hsa-miR-218-5p
- hsa-miR-5689
- hsa-miR-3924
- hsa-miR-340-5p
- hsa-miR-3922-5p
- hsa-miR-15b-5p
- hsa-miR-3194-5p
- hsa-miR-195-5p
- hsa-miR-4768-3p
- hsa-miR-98-5p
- hsa-miR-16-5p
- hsa-miR-3606-3p
- hsa-miR-5692b
- hsa-miR-548h-3p
- hsa-miR-5692c
- hsa-miR-3192-5p
- hsa-miR-6735-3p
- hsa-miR-519d-3p
- hsa-miR-520g-3p
- hsa-miR-3664-3p
- hsa-miR-424-5p
- hsa-miR-410-3p
- hsa-miR-210-3p
- hsa-miR-423-5p
- hsa-miR-6851-5p
- hsa-miR-429
- hsa-miR-590-5p
- hsa-miR-513c-3p
- hsa-miR-510-5p
- hsa-miR-185-5p
- hsa-miR-877-5p
- hsa-miR-217-5p
- hsa-miR-3616-5p
- hsa-miR-6838-5p
- hsa-miR-1277-5p
- hsa-miR-216a-5p
- hsa-miR-183-5p
- hsa-miR-503-5p
- hsa-miR-766-5p
- hsa-miR-627-3p
- hsa-miR-31-5p
- hsa-miR-548d-3p
- hsa-miR-25-3p
- hsa-miR-4795-5p
- hsa-miR-5580-3p
- hsa-miR-503-3p
- hsa-miR-4524b-5p
- hsa-miR-4433a-3p
- hsa-miR-3689d
- hsa-miR-7108-5p
- hsa-miR-575
- hsa-miR-26b-5p
- hsa-miR-663b
- hsa-miR-644a
- hsa-miR-377-5p
- hsa-miR-1244
- hsa-miR-5011-5p
- hsa-miR-33a-3p
- hsa-miR-6134
- hsa-miR-6880-5p
- hsa-miR-4422
- hsa-miR-20a-5p
- hsa-miR-548z
- hsa-miR-9-5p
- hsa-miR-374a-5p
- hsa-miR-484
- hsa-miR-4753-5p
- hsa-miR-92a-3p
- hsa-miR-100-5p
- hsa-miR-595
- hsa-miR-544a
- hsa-miR-6799-5p
- hsa-miR-1247-3p
- hsa-miR-4676-5p
- hsa-miR-24-3p
- hsa-miR-497-5p
- hsa-miR-190a-3p
- hsa-miR-550b-3p
- hsa-miR-548e-5p
- hsa-miR-92b-3p
